microRNA set: PTGR1
Species: Homo sapiens
Database: miEAA, miRTarBase mature

microRNAs (1):
hsa-miR-522-3p
